nuclear body
Mus musculus, Gene Ontology annotations

Membraneless organelle present in the nucleoplasm and usually visible by confocal microscopy.

Identifier: GO:0016604
Parent terms: is a intracellular membraneless organelle; part of nucleoplasm
Child terms with annotated genes: PML body (113); interchromatin granule (5); cleavage body (2); Gemini of Cajal bodies (10); nuclear ribonucleoprotein granule (562)
Aspect: cellular component
Further genes annotated only to more specific terms: 579
Evidence codes: IBA biological aspect of ancestor; IDA direct assay; IEA electronic annotation; ISO sequence orthology; ISS sequence or structural similarity

Genes annotated directly (44):
- Aire (autoimmune regulator): located in, IDA PMID:19015306
- Bcl11a (BCL11 transcription factor A): located in, IDA PMID:18681895; ISO
- Bmal1 (basic helix-loop-helix ARNT like 1): located in, IDA PMID:18644859
- Bmi1 (Bmi1 proto-oncogene, polycomb ring finger): located in, IDA PMID:12183370; IEA; ISO
- Cbx4 (chromobox 4): located in, IDA PMID:20417598; IEA; ISO
- Cdkn2a (cyclin dependent kinase inhibitor 2A): colocalizes with, ISO
- Cdkn2b (cyclin dependent kinase inhibitor 2B): colocalizes with, ISO
- Celf3 (CUGBP, Elav-like family member 3): located in, IDA (part of neuroblast (sensu Vertebrata)) PMID:25145264
- Creb3 (cAMP responsive element binding protein 3): located in, ISS; ISO
- Crebrf (CREB3 regulatory factor): located in, IDA PMID:23071095; ISS; ISO
- Dhx9 (DExH-box helicase 9): located in, ISS; ISO
- Eif4e (eukaryotic translation initiation factor 4E): located in, IDA PMID:11500381; IEA
- F8a (factor 8-associated gene A): located in, IDA PMID:23749422; IEA
- Habp4 (hyaluronic acid binding protein 4): located in, IEA
- Hdac5 (histone deacetylase 5): located in, IDA PMID:11641275
- Hhex (hematopoietically expressed homeobox): located in, IEA
- Hr (Hr, lysine demethylase and nuclear receptor corepressor): located in, IDA PMID:11641275
- Mdm2 (MDM2 proto-oncogene): colocalizes with, IEA; ISO
- Msantd1 (Myb/SANT-like DNA-binding domain containing 1): is active in, IBA
- Myc (Myc proto-oncogene, bHLH transcription factor): located in, IDA PMID:15735755
- Ncor2 (nuclear receptor co-repressor 2): located in, IDA PMID:11641275; ISO; IEA
- Pcgf2 (polycomb group ring finger 2): located in, IDA PMID:12183370; IEA
- Phc1 (polyhomeotic 1): located in, IDA PMID:12183370
- Pias2 (protein inhibitor of activated STAT 2): located in, IDA PMID:16675951
- Pqbp1 (polyglutamine binding protein 1): is active in, IBA
- Rgs14 (regulator of G-protein signaling 14): located in, IDA PMID:15520006
- Ring1 (ring finger protein 1): located in, IDA PMID:12183370
- Rnf112 (ring finger protein 112): located in, IDA PMID:24359566; IEA
- Rnf2 (ring finger protein 2): located in, IDA PMID:12183370; IEA; ISO
- Senp2 (SUMO/sentrin specific peptidase 2): located in, IDA PMID:20417598
- Sf1 (splicing factor 1): located in, IDA (part of neuroblast (sensu Vertebrata)) PMID:25145264
- Ski (ski proto-oncogene): located in, ISS; ISO; IEA
- Srrt (serrate RNA effector molecule homolog (Arabidopsis)): is active in, IBA
- Sumo1 (small ubiquitin-like modifier 1): located in, IDA PMID:18681895; IEA; ISO
- Sumo3 (small ubiquitin-like modifier 3): located in, IDA PMID:18644859; IEA; ISO
- Sympk (symplekin): located in, IDA PMID:11092755; IEA
- Tollip (toll interacting protein): located in, ISO; IEA
- Trp53 (transformation related protein 53): colocalizes with, IEA; ISO
- Trp53bp1 (transformation related protein 53 binding protein 1): located in, IDA PMID:21746928; IEA; ISO
- Ube2i (ubiquitin-conjugating enzyme E2I): located in, IDA PMID:18681895; ISO; IEA
- Uimc1 (ubiquitin interaction motif containing 1): is active in, IBA | located in, ISO
- Zfhx3 (zinc finger homeobox 3): located in, ISS; ISO
- Zkscan17 (zinc finger with KRAB and SCAN domains 17): located in, IDA PMID:20538088
- Zwint (ZW10 interactor): is active in, IBA | located in, ISO

Genes annotated directly: located in, IEA; ISO (184):
Abl1, Abraxas1, Acd, Aff4, Agl, Ahctf1, Alx1, Amer1, Amer3, Apbb3, Arnt, Ash1l, Atf7ip, Atmin, Atrx, Becn1, Bhlhe40, Brca1, Cbx6, Ccar2, Ccndbp1, Ccnl1, Cdkn1a, Cdt1, Cenpb,
Cenpi, Cenpo, Cenpt, Cgas, Champ1, Clic3, Cnot7, Crtc1, Cstf2, Dbf4, Dclre1b, Ddx20, Dgcr8, Drg1, Dsn1, Dtx1, Eaf1, Elf2, Elf4, Ell, Epc1, Ercc4, Ercc6, Exo1, Fancd2,
Fbxl3, Fgf2, Fli1, Flywch1, Foxc2, Foxf2, Gata4, Gemin2, Glis1, Gnl3, Gtf2b, Gtf3c6, H1f0, Hdlbp, Helb, Hif1a, Hipk3, Hoxa10, Hoxb7, Hoxc10, Ice1, Ice2, Ikzf4, Inava, Ino80,
Ints12, Ints13, Irf2bpl, Isx, Kctd13, Kdm5a, Kif18b, Klhdc2, Knl1, L3mbtl1, Lsg1, Lsm11, Lyrm4, Maml2, Mcidas, Med19, Med7, Mesd, Mknk2, Mtdh, Ncoa2, Nelfa, Nelfcd, Nelfe, Nmnat1,
Noct, Nop10, Npat, Nr1d1, Nsmce2, Nudt21, Nufip2, Ogfod2, Pabir1, Papolg, Parp11, Parp3, Pbx1, Pcnp, Pir, Pml, Pnma8a, Pole2, Ppara, Ppme1, Ppp1r10, Ppp2r3c, Ppwd1, Prdm5, Prdm8,
Psma1, Psmb7, Ptk6, Ptpn23, Rad9a, Ralbp1, Rapgef5, Rere, Rexo1, Rgs10, Rnf169, Rnf34, Rnf4, Rpa2, Safb2, Satb1, Scaf11, Scrt1, Setbp1, Sh3bp5, Sim2, Sltm, Smad6, Smchd1, Smn1,
Smndc1, Snrpa1, Snrpd3, Sp100, Spag5, Stag1, Stap1, Stk4, Suds3, Sugp2, Sugt1, Suz12, Tdp2, Telo2, Terf1, Terf2, Thrb, Tkt, Topbp1, Tpp2, Trip4, Ube2m, Ube2o, Ubn1, Usp15,
Virma, Wrap53, Wwtr1, Xpa, Xrra1, Yars1, Yy1, Zbtb4, Zc3h8

Genes annotated directly: located in, ISO (182):
Acaa2, Add1, Adprs, Aff3, Aox1, Apol6, Arrb1, Atf3, Atp8b1, Banp, Bnc2, Bola3, Bpnt2, Cables1, Cbx1, Cbx3, Cenpc1, Cep152, Cep89, Cib1, Clk2, Coil, Corin, Crebbp, Csf1,
Csprs, Ctcfl, Daxx, Dcaf7, Ddi2, Dhx8, Dnmbp, Dvl2, Dync2i2, E4f1, Ect2, Ehmt1, Eif2d, Eng, Epb41, Esrp1, Eya1, Faap20, Fancl, Fas, Gemin4, Gemin5, Gfi1, Gon4l, Gpr143,
Gsdma, Gsdma2, Gsdma3, Hace1, Hikeshi, Hivep1, Hmbox1, Hmg20b, Hoxa4, Hoxd3, Ift54, Ighmbp2, Inca1, Incenp, Ino80b, Ints7, Itgb1bp1, Ivl, Kif2a, Klf11, Kmt2e, Lage3, Lars1, Lpar4, Magea10,
Magea6, Magea9, Mamld1, Mau2, Mcrs1, Mdc1, Med14, Mettl3, Mindy1, Mrpl36, Mrpl44, Msantd2, Msra, Myct1, Myh9, Myo1c, Naa15, Nbr1, Ncam2, Ndufs3, Nfatc1, Ngrn, Nphp4, Nr1i2, Nudt9,
Nup98, Obscn, Orc3, Otp, Parg, Parp1, Pcna, Pdgfra, Phpt1, Pkn2, Plagl1, Plekhh2, Plxdc2, Polk, Polr3g, Pou2f3, Prdm15, Prdm16, Prpf40b, Ptk2, Ptprj, Rad18, Rad50, Ranbp9, Retreg1,
Rnf168, Rnf32, Rorc, Rp2, Rpl4, Rpn2, Rtn1, Sap18, Sbf1, Scn1a, Senp3, Setx, Sfmbt2, Sgo2a, Sh3bgrl3, Sh3glb1, Snapc3, Snapc5, Snw1, Spef2, Srcap, Srp19, Ss18l1, Stat4, Stk10,
Stk16, Stk35, Sumo2, Taok1, Tarbp2, Tbc1d30, Tcf20, Tcf7, Tcf7l2, Terf2ip, Tesk2, Tgfbr2, Thoc6, Tinf2, Tle2, Tnks, Toe1, Tonsl, Trim25, Tspan15, Uqcc2, Usp28, Usp7, Yars2, Yme1l1,
Ythdc1, Zbtb16, Zbtb20, Zcchc8, Zfp174, Zfp239, Zic2

Genes annotated directly: located in, ISS; IEA; ISO (7):
Hipk2, Gemin6, Dazap2, Zbtb1, Arih1, Gemin7, Ubox5

Genes annotated directly: is active in, IBA | located in, IEA; ISO (4):
- Babam1 (BRISC and BRCA1 A complex member 1)
- Lsm10 (U7 snRNP-specific Sm-like protein LSM10)
- Rmi1 (RecQ mediated genome instability 1)
- Snapc2 (small nuclear RNA activating complex, polypeptide 2)

Shown not to apply (1):
- Zkscan17 : located in, IDA PMID:20538088
